Organism: Macaca mulatta
Source: Gene Ontology annotations
Aspect: biological process
Evidence codes: IBA biological aspect of ancestor

Genes annotated directly (1):
- PLK3 (polo like kinase 3): involved in, IBA

Further genes annotated to more specific terms (9):
SDE2, FBXO31, RPA2, WAC, RPS27L, PRKDC, RFWD3, CCND1, TP53

GO term: mitotic G1/S transition checkpoint signaling
A cell cycle checkpoint that detects and negatively regulates progression from G1 to S phase as part of a mitotic cell cycle.
Identifier: GO:0044819
Synonyms: mitotic G1/S transition checkpoint
Parent terms: is a mitotic cell cycle checkpoint signaling; is a negative regulation of G1/S transition of mitotic cell cycle
Child terms with annotated genes: mitotic G1 DNA damage checkpoint signaling (9)
